Organism: Homo sapiens
Source: Harmonizome dataset InterPro Predicted Protein Domain Annotations
Set type: protein domain
Association: protein-protein domain associations by sequence similarity to domain signatures
Measurement: association by computational motif search

Genes (19):
- COBL (cordon-bleu WH2 repeat protein)
- COBLL1 (cordon-bleu WH2 repeat protein like 1)
- ESPN (espin)
- INF2 (inverted formin 2)
- JMY (junction mediating and regulatory protein, p53 cofactor)
- LMOD1 (leiomodin 1)
- LMOD2 (leiomodin 2)
- MTSS1 (MTSS I-BAR domain containing 1)
- PXK (PX domain containing serine/threonine kinase like)
- SPIRE2 (spire type actin nucleation factor 2)
- WAS (WASP actin nucleation promoting factor)
- WASF1 (WASP family member 1)
- WASF2 (WASP family member 2)
- WASF3 (WASP family member 3)
- WASL (WASP like actin nucleation promoting factor)
- WHAMM (WASP homolog associated with actin, golgi membranes and microtubules)
- WIPF1 (WAS/WASL interacting protein family member 1)
- WIPF2 (WAS/WASL interacting protein family member 2)
- WIPF3 (WAS/WASL interacting protein family member 3)

Gene set: WH2 domain
Link: https://www.ebi.ac.uk/interpro/entry/IPR003124
